microRNA set: GO0060056 mammary gland involution
Species: Mus musculus
Database: miEAA, miRWalk GO mature

microRNAs (14):
- mmu-miR-103-3p
- mmu-miR-107-3p
- mmu-miR-136-5p
- mmu-miR-149-5p
- mmu-miR-17-5p
- mmu-miR-184-3p
- mmu-miR-19b-3p
- mmu-miR-24-3p
- mmu-miR-297a-5p
- mmu-miR-301b-3p
- mmu-miR-340-5p
- mmu-miR-34b-5p
- mmu-miR-466h-5p
- mmu-miR-541-5p
